Organism: Gallus gallus
Source: Gene Ontology annotations
Aspect: biological process
Evidence codes: IEA electronic annotation; ISS sequence or structural similarity

Genes annotated directly (1):
- CACNA1C: involved in, IEA; ISS

GO term: calcium ion transmembrane transport via high voltage-gated calcium channel
A process in which a calcium ion is transported from one side of a membrane to the other by means of a high voltage-gated calcium channel.
Identifier: GO:0061577
Parent terms: is a calcium ion transmembrane transport
